axonogenesis
Drosophila melanogaster, Gene Ontology annotations

De novo generation of a long process of a neuron, including the terminal branched region. Refers to the morphogenesis or creation of shape or form of the developing axon, which carries efferent (outgoing) action potentials from the cell body towards target cells.

Identifier: GO:0007409
Synonyms: axon morphogenesis; neuron long process generation
Parent terms: is a neuron projection morphogenesis; part of cell morphogenesis involved in neuron differentiation; part of axon development
Child terms with annotated genes: axon guidance (249); axon target recognition (13); central nervous system neuron axonogenesis (7); collateral sprouting (3); axon extension (32); peripheral nervous system neuron axonogenesis (2); axonogenesis involved in innervation (2)
Aspect: biological process
Evidence codes: IBA biological aspect of ancestor; IEP expression pattern; IGI genetic interaction; IMP mutant phenotype; TAS traceable author statement

Genes annotated directly (46):
- fax (failed axon connections): involved in, TAS PMID:10069336; TAS PMID:10798396; IGI with Abl PMID:8647396
- dally (division abnormally delayed): involved in, IMP PMID:17164414
- Khc (Kinesin heavy chain): involved in, IMP PMID:18758452
- Fmr1 (Fragile X messenger ribonucleoprotein 1): involved in, IMP PMID:23666178
- Vav (Vav guanine nucleotide exchange factor): involved in, IMP PMID:20147552
- lola (longitudinals lacking): involved in, IMP PMID:8050351
- futsch (futsch): involved in, IMP PMID:10839355; IBA
- mid (midline): involved in, IMP PMID:7646885
- shot (short stop): involved in, TAS PMID:12867052; TAS PMID:15018941; IMP PMID:22764224
- Cdk5alpha (Cdk5 activator-like protein): involved in, IGI with Cdk5 PMID:10837225; IMP PMID:10837225
- tsr (twinstar): involved in, IMP PMID:15572110
- Cdk5 (Cyclin-dependent kinase 5): involved in, IGI with Cdk5alpha PMID:10837225; IMP PMID:10837225; IBA
- betaTub60D (beta-Tubulin at 60D): involved in, IMP PMID:10790333
- Gclc (Glutamate-cysteine ligase catalytic subunit): involved in, IMP PMID:26851457
- pros (prospero): involved in, IMP PMID:11262236; IMP PMID:17164414
- Cul3 (Cullin 3): involved in, IMP PMID:15843622
- pdm3 (pou domain motif 3): involved in, IMP PMID:18614681
- Hem (HEM-protein): involved in, IMP PMID:10766742
- brm (brahma): involved in, IMP PMID:17164414
- rho (rhomboid): involved in, IMP PMID:17164414
- shg (shotgun): involved in, IMP PMID:12716940; IBA
- Nrg (Neuroglian): involved in, IMP PMID:14718570
- Cdc42 (Cell division cycle 42): involved in, TAS PMID:10521399
- ena (enabled): involved in, IMP PMID:10892742
- Trim9 (Tripartite motif containing 9): involved in, IMP PMID:22084112
- nudE (nudE): involved in, IMP PMID:25908857
- sick (sickie): involved in, IMP PMID:25411210
- SCAR (SCAR): involved in, IMP PMID:11854309
- mfas (midline fasciclin): involved in, IMP PMID:9552168
- sim (single-minded): involved in, IMP PMID:17164414
- Abl (Abl tyrosine kinase): involved in, IGI with Nrt PMID:2175256
- beta-Spec (beta Spectrin): involved in, IMP PMID:17215305
- stan (starry night): involved in, IMP PMID:12747830; IBA
- Scm (Sex comb on midleg): involved in, IMP PMID:17164414
- ssh (slingshot): involved in, IMP PMID:15572110
- Nrt (Neurotactin): involved in, IGI with Abl PMID:2175256; IMP PMID:9491984
- Tbcd (Tubulin-binding cofactor D): involved in, IMP PMID:25653356
- Dlic (Dynein light intermediate chain): involved in, IMP PMID:18758452
- SrpRalpha (Signal recognition particle receptor alpha): involved in, IEP PMID:8360279
- Rab5 (Rab5): involved in, IMP PMID:18758452
- ckn (caskin): involved in, IMP PMID:21430143; IBA
- CSN5 (COP9 signalosome subunit 5): involved in, IMP PMID:11779478
- Arpc1 (Actin-related protein 2/3 complex, subunit 1): involved in, IGI with Arp3 PMID:11854309
- ems (empty spiracles): involved in, IMP PMID:10640700
- ben (bendless): involved in, IMP PMID:6808394
- WASp (WASp): involved in, IGI with SCAR PMID:11854309

Genes annotated directly: involved in, IBA (13):
- Cad86C (Cadherin 86C)
- Appl (beta amyloid protein precursor-like)
- Cad99C (Cadherin 99C)
- ds (dachsous)
- CG13531 (uncharacterized protein)
- ft (fat)
- Cad74A (Cadherin 74A)
- sff (sugar-free frosting)
- drl (derailed)
- tup (tailup)
- Drl-2 (Derailed 2)
- Cad89D (Cadherin 89D)
- dnt (doughnut on 2)

Further genes annotated to more specific terms (248):
14-3-3epsilon, ab, Abi, acj6, Acsl, Alk, alpha-Spec, Ank2, ap, Atg1, babo, bdl, beat-Ia, beat-Ib, beat-Ic, beat-IIIa, beat-IIIb, beat-IIIc, bif, boi, Bsg, bsk, bur, CadN, CadN2,
Cam, caps, capt, CdGAPr, CG13506, CG14043, CG34353, CG42327, CG6867, CG7166, chb, cher, Chi, chif, comm, comm2, comm3, Cont, conv, Cyfip, D, DAAM, Dab, dac, Dad,
daw, Dbx, DCTN1-p150, Dg, DIP-gamma, DIP2, dlp, dnc, dock, dpr11, Dscam1, Dscam2, Dscam3, Dscam4, dsh, dsx, dysc, E(z), egh, eIF2beta, en, Ephrin, erm, eve, exex,
eya, Fas1, Fas2, Fas3, fend, FER, fog, for, fra, frac, Frl, fru, fz, fz2, Galphaq, gcm, Glt, gogo, grn, gt, Gyc76C, haf, hep, hiw, Hr51,
Hsc70-4, hts, if, ihog, ImpL2, InR, jbug, jeb, jing, kay, kermit, kis, klg, ko, Kr, kra, kuz, LanA, LanB1, LanB2, Lar, Lim3, Liprin-alpha, Liprin-beta, Liprin-gamma,
Lis-1, Lsp2, Mau2, Med, meigo, mew, Mical, mirr, mle, Mmp2, Moe, Mp, msps, Mtl, mud, mys, N, Nedd4, nerfin-1, NetA, NetB, Nf-YC, NiPp1, not, Nrk,
NT1, nvy, Oli, otk, otk2, Pak, peb, pira, Pka-R2, PlexA, PlexB, pod1, Pp1-87B, psidin, ptc, Ptp10D, Ptp4E, Ptp52F, Ptp61F, Ptp69D, Ptp99A, Ptpmeg, put, Rab6, Rac1,
Rac2, ras, retn, Rho1, RhoGAP100F, RhoGAP93B, RhoGEF64C, RhoL, Rich, robo1, robo2, robo3, run, rut, Sac1, sad, sas, sbb, scb, Sdc, Sec15, SelR, Sema1a, Sema1b, Sema2a,
Sema2b, Sema5c, sens, Sh, side, sli, sm, smo, Smox, Sos, SoxN, spas, spen, spri, spz, spz5, Src42A, Src64B, Strip, Sulf1, Sumo, Tace, tap, Ten-a, Ten-m,
Tig, tok, Toll-6, Toll-7, trio, trn, trol, tutl, Ulp1, Unc-115a, unc-5, uzip, velo, vvl, wb, wgn, wnd, Wnt2, Wnt4, Wnt5, wrapper, XNP, zfh1
